Organism: Homo sapiens
Source: Human Phenotype Ontology gene annotations

Genes with this phenotype in their diseases (6):
- PHOX2A (paired like homeobox 2A): Congenital fibrosis of extraocular muscles (ORPHA:45358, frequent)
- COL25A1 (collagen type XXV alpha 1 chain): Congenital fibrosis of extraocular muscles (ORPHA:45358, frequent)
- KIF21A (kinesin family member 21A): Congenital fibrosis of extraocular muscles (ORPHA:45358, frequent)
- TUBB2B (tubulin beta 2B class IIb): Congenital fibrosis of extraocular muscles (ORPHA:45358, frequent)
- TUBA1A (tubulin alpha 1a): Congenital fibrosis of extraocular muscles (ORPHA:45358, frequent)
- TUBB3 (tubulin beta 3 class III): Congenital fibrosis of extraocular muscles (ORPHA:45358, frequent); fibrosis of extraocular muscles, congenital, 3A, with or without extraocular involvement (OMIM:600638)

Phenotype: Nonprogressive restrictive external ophthalmoplegia
Nonprogressive restriction of movement of the external ocular muscles such that the eyes of affected individuals are partially or completely fixed in a strabismic position. Residual eye movements are significantly limited.
Identifier: HP:0007831
Parent terms: is a External ophthalmoplegia
